Organism: Bos taurus
Source: Gene Ontology annotations
Aspect: biological process
Evidence codes: IEA electronic annotation

Genes annotated directly (1):
- PAX2 (paired box 2): involved in, IEA

GO term: regulation of metanephros size
Any process that modulates the size of a metanephric kidney.
Identifier: GO:0035566
Synonyms: regulation of metanephric kidney size
Parent terms: is a regulation of kidney size; part of metanephros morphogenesis
